Pathway: EphrinB-EPHB pathway
Species: Mus musculus
Database: NCI-Nature Pathway Interaction Database, Enrichment Map gene sets
Note: members projected from human orthologs

Genes (6):
Efnb1, Efnb2, Ephb4, Ephb3, Ephb2, Ephb1
